Organism: Homo sapiens
Source: miEAA, GO Annotations indirect mature

microRNAs (565):
hsa-miR-3164, hsa-miR-6499-3p, hsa-miR-4252, hsa-miR-16-5p, hsa-miR-10a-5p, hsa-miR-642b-3p, hsa-miR-4715-3p, hsa-miR-34b-3p, hsa-miR-6805-5p, hsa-miR-181a-2-3p, hsa-miR-548ah-3p, hsa-miR-6804-3p, hsa-miR-650, hsa-miR-181c-5p, hsa-miR-558, hsa-miR-6849-3p, hsa-miR-6795-5p, hsa-miR-1233-5p, hsa-miR-181a-5p, hsa-miR-7159-3p, hsa-miR-602, hsa-miR-6879-5p, hsa-miR-6886-3p, hsa-miR-6814-5p, hsa-miR-6089,
hsa-miR-1183, hsa-miR-1229-3p, hsa-miR-4718, hsa-miR-1825, hsa-miR-1972, hsa-miR-1207-5p, hsa-miR-106b-5p, hsa-miR-6865-5p, hsa-miR-6887-3p, hsa-miR-24-3p, hsa-miR-3139, hsa-miR-377-5p, hsa-miR-4643, hsa-miR-199b-5p, hsa-miR-323a-5p, hsa-miR-4430, hsa-miR-202-3p, hsa-miR-6796-5p, hsa-miR-6752-3p, hsa-miR-3180-3p, hsa-miR-30b-3p, hsa-miR-6765-5p, hsa-miR-504-3p, hsa-miR-3689b-3p, hsa-miR-5699-3p,
hsa-miR-5008-5p, hsa-miR-34a-5p, hsa-let-7f-5p, hsa-miR-216a-3p, hsa-miR-331-3p, hsa-miR-1304-5p, hsa-miR-6879-3p, hsa-miR-4682, hsa-miR-2355-5p, hsa-miR-192-5p, hsa-miR-4452, hsa-miR-3137, hsa-miR-4310, hsa-miR-1273h-5p, hsa-miR-1910-3p, hsa-miR-6874-5p, hsa-miR-4509, hsa-miR-365b-3p, hsa-miR-548m, hsa-miR-486-3p, hsa-miR-6781-3p, hsa-miR-1272, hsa-miR-3175, hsa-miR-645, hsa-miR-574-5p,
hsa-miR-3152-5p, hsa-miR-28-5p, hsa-miR-548am-3p, hsa-miR-205-5p, hsa-miR-4673, hsa-miR-573, hsa-miR-643, hsa-miR-6508-3p, hsa-miR-6763-5p, hsa-miR-4658, hsa-miR-3202, hsa-miR-5681a, hsa-miR-767-3p, hsa-miR-6858-5p, hsa-miR-5696, hsa-let-7e-5p, hsa-miR-7977, hsa-miR-6883-5p, hsa-miR-664b-3p, hsa-let-7g-5p, hsa-miR-3665, hsa-miR-4747-5p, hsa-miR-6819-5p, hsa-miR-455-3p, hsa-miR-3913-5p,
hsa-miR-3659, hsa-miR-301a-3p, hsa-miR-663a, hsa-miR-328-5p, hsa-miR-18a-3p, hsa-miR-7113-3p, hsa-miR-6802-5p, hsa-miR-4287, hsa-miR-570-3p, hsa-miR-4505, hsa-miR-1911-3p, hsa-miR-4281, hsa-miR-4735-5p, hsa-miR-6884-5p, hsa-miR-6785-5p, hsa-miR-581, hsa-miR-578, hsa-miR-4257, hsa-miR-637, hsa-miR-3926, hsa-miR-149-3p, hsa-miR-541-3p, hsa-miR-3689d, hsa-miR-6787-5p, hsa-miR-668-3p,
hsa-miR-6841-5p, hsa-miR-4500, hsa-miR-4294, hsa-miR-2115-5p, hsa-miR-4284, hsa-miR-942-5p, hsa-miR-520b-3p, hsa-miR-548aq-3p, hsa-miR-153-5p, hsa-miR-513b-5p, hsa-miR-548e-3p, hsa-miR-6780a-5p, hsa-miR-4774-3p, hsa-miR-6836-3p, hsa-miR-6740-5p, hsa-miR-148a-3p, hsa-miR-6735-5p, hsa-miR-6761-5p, hsa-miR-4681, hsa-miR-641, hsa-miR-6892-3p, hsa-miR-654-5p, hsa-miR-7162-3p, hsa-miR-4999-5p, hsa-miR-4789-5p,
hsa-miR-4717-3p, hsa-miR-3910, hsa-miR-4524a-3p, hsa-miR-4784, hsa-miR-512-5p, hsa-miR-6854-5p, hsa-miR-6885-5p, hsa-miR-3672, hsa-miR-22-3p, hsa-miR-4517, hsa-miR-7157-5p, hsa-miR-6752-5p, hsa-miR-3190-5p, hsa-miR-199a-3p, hsa-miR-6771-3p, hsa-miR-1343-5p, hsa-miR-3668, hsa-miR-4712-3p, hsa-miR-146b-5p, hsa-miR-302c-3p, hsa-miR-208b-3p, hsa-miR-6501-3p, hsa-miR-4421, hsa-miR-4648, hsa-miR-520h,
hsa-miR-155-5p, hsa-miR-615-3p, hsa-miR-4265, hsa-miR-146a-5p, hsa-miR-5685, hsa-miR-1248, hsa-miR-19a-3p, hsa-miR-95-3p, hsa-miR-654-3p, hsa-miR-548a-3p, hsa-miR-212-3p, hsa-miR-4732-5p, hsa-miR-449b-5p, hsa-miR-200a-3p, hsa-miR-377-3p, hsa-miR-6798-5p, hsa-miR-3681-3p, hsa-miR-4483, hsa-miR-658, hsa-miR-4768-3p, hsa-miR-204-5p, hsa-miR-4721, hsa-miR-520a-3p, hsa-miR-130b-3p, hsa-miR-148b-3p,
hsa-miR-449b-3p, hsa-miR-4513, hsa-miR-6501-5p, hsa-miR-6757-3p, hsa-miR-152-3p, hsa-miR-6818-5p, hsa-miR-335-3p, hsa-miR-5571-5p, hsa-miR-6753-3p, hsa-miR-196a-5p, hsa-miR-2277-3p, hsa-miR-7974, hsa-miR-5572, hsa-miR-548at-5p, hsa-miR-3617-5p, hsa-miR-7110-5p, hsa-miR-302e, hsa-miR-6801-5p, hsa-miR-129-5p, hsa-miR-4773, hsa-miR-4279, hsa-miR-3652, hsa-miR-4728-5p, hsa-miR-198, hsa-miR-4418,
hsa-miR-4690-3p, hsa-miR-519b-3p, hsa-miR-3689a-3p, hsa-miR-519a-3p, hsa-miR-186-3p, hsa-miR-4329, hsa-miR-505-5p, hsa-miR-520g-3p, hsa-miR-1234-3p, hsa-miR-125a-5p, hsa-miR-576-5p, hsa-miR-4731-5p, hsa-miR-363-3p, hsa-miR-548aw, hsa-miR-20a-5p, hsa-miR-4685-3p, hsa-miR-8078, hsa-miR-6855-3p, hsa-miR-155-3p, hsa-miR-567, hsa-miR-4697-5p, hsa-miR-1322, hsa-miR-4654, hsa-miR-6893-3p, hsa-miR-345-5p,
hsa-miR-548x-3p, hsa-miR-6831-3p, hsa-miR-3196, hsa-miR-548f-3p, hsa-miR-6882-3p, hsa-miR-3150a-3p, hsa-miR-1288-3p, hsa-miR-6847-5p, hsa-miR-3180, hsa-miR-6086, hsa-miR-4423-5p, hsa-miR-302d-3p, hsa-miR-339-5p, hsa-miR-6857-3p, hsa-miR-3118, hsa-miR-3160-3p, hsa-miR-125a-3p, hsa-miR-548j-3p, hsa-miR-141-3p, hsa-miR-1909-3p, hsa-miR-544b, hsa-miR-4683, hsa-miR-6855-5p, hsa-miR-7160-5p, hsa-miR-5584-5p,
hsa-miR-423-3p, hsa-miR-106a-3p, hsa-miR-506-3p, hsa-miR-4769-5p, hsa-miR-6732-5p, hsa-miR-4775, hsa-miR-520e-3p, hsa-miR-200c-3p, hsa-let-7d-5p, hsa-miR-526b-3p, hsa-miR-3977, hsa-miR-3929, hsa-miR-4478, hsa-miR-4527, hsa-miR-372-3p, hsa-miR-4762-5p, hsa-miR-639, hsa-miR-5089-5p, hsa-miR-6732-3p, hsa-miR-3922-5p, hsa-miR-8485, hsa-miR-520d-3p, hsa-miR-4659b-3p, hsa-miR-4289, hsa-miR-4786-5p,
hsa-miR-509-3-5p, hsa-miR-3122, hsa-miR-7846-3p, hsa-miR-5691, hsa-miR-10b-5p, hsa-miR-4668-5p, hsa-miR-500b-3p, hsa-miR-29c-3p, hsa-miR-181b-5p, hsa-miR-373-5p, hsa-miR-6749-5p, hsa-miR-15b-5p, hsa-miR-518a-5p, hsa-miR-126-3p, hsa-miR-133b, hsa-miR-23b-3p, hsa-miR-938, hsa-miR-675-5p, hsa-miR-4719, hsa-miR-4533, hsa-miR-590-3p, hsa-miR-215-5p, hsa-miR-6768-3p, hsa-miR-4434, hsa-miR-4795-5p,
hsa-miR-887-5p, hsa-miR-215-3p, hsa-miR-145-5p, hsa-miR-509-5p, hsa-miR-6778-5p, hsa-miR-7107-5p, hsa-miR-4260, hsa-miR-3937, hsa-miR-494-3p, hsa-miR-19b-3p, hsa-let-7c-5p, hsa-miR-3616-3p, hsa-miR-548av-3p, hsa-miR-6134, hsa-miR-1537-5p, hsa-miR-128-3p, hsa-let-7i-5p, hsa-miR-7109-5p, hsa-miR-512-3p, hsa-miR-2467-3p, hsa-miR-7704, hsa-miR-4291, hsa-miR-1237-5p, hsa-miR-454-3p, hsa-miR-548an,
hsa-miR-335-5p, hsa-miR-367-5p, hsa-miR-299-5p, hsa-miR-657, hsa-miR-6779-5p, hsa-miR-892c-5p, hsa-miR-125b-5p, hsa-miR-450a-2-3p, hsa-miR-1250-3p, hsa-miR-203a-5p, hsa-miR-4504, hsa-miR-548aj-3p, hsa-miR-6827-5p, hsa-miR-4482-3p, hsa-miR-96-5p, hsa-miR-4645-5p, hsa-miR-1228-5p, hsa-miR-519d-3p, hsa-miR-642a-3p, hsa-miR-6820-3p, hsa-miR-6737-5p, hsa-miR-4633-3p, hsa-miR-764, hsa-miR-92a-3p, hsa-miR-769-5p,
hsa-miR-6506-5p, hsa-miR-572, hsa-miR-499a-5p, hsa-miR-4487, hsa-miR-30c-2-3p, hsa-miR-6895-3p, hsa-miR-4469, hsa-miR-548e-5p, hsa-miR-4454, hsa-miR-302b-3p, hsa-miR-4458, hsa-miR-4789-3p, hsa-miR-3666, hsa-miR-6831-5p, hsa-miR-4254, hsa-miR-216a-5p, hsa-miR-1267, hsa-miR-939-5p, hsa-miR-6805-3p, hsa-miR-371b-5p, hsa-miR-3927-3p, hsa-miR-182-5p, hsa-miR-7107-3p, hsa-miR-208a-3p, hsa-miR-1260b,
hsa-miR-101-3p, hsa-miR-515-3p, hsa-miR-6753-5p, hsa-miR-665, hsa-miR-7106-5p, hsa-miR-593-3p, hsa-miR-3135b, hsa-miR-30c-1-3p, hsa-miR-20b-5p, hsa-miR-579-3p, hsa-miR-4466, hsa-miR-583, hsa-miR-3064-3p, hsa-miR-1908-5p, hsa-miR-3169, hsa-miR-527, hsa-miR-615-5p, hsa-miR-6842-5p, hsa-miR-450a-1-3p, hsa-miR-4268, hsa-miR-629-3p, hsa-miR-217-5p, hsa-miR-548s, hsa-miR-493-5p, hsa-miR-2276-5p,
hsa-miR-5000-3p, hsa-miR-4635, hsa-miR-3136-5p, hsa-miR-548az-3p, hsa-miR-585-5p, hsa-miR-503-5p, hsa-miR-134-5p, hsa-miR-653-5p, hsa-miR-653-3p, hsa-miR-199a-5p, hsa-miR-4724-5p, hsa-miR-619-5p, hsa-miR-6803-3p, hsa-miR-4650-3p, hsa-miR-2682-3p, hsa-miR-6807-5p, hsa-miR-3612, hsa-miR-485-5p, hsa-miR-3150b-3p, hsa-miR-25-5p, hsa-miR-6880-5p, hsa-miR-132-3p, hsa-miR-5196-5p, hsa-miR-3714, hsa-miR-449a,
hsa-miR-548ae-3p, hsa-miR-589-3p, hsa-miR-5589-5p, hsa-miR-301b-3p, hsa-let-7a-5p, hsa-miR-15a-5p, hsa-miR-616-5p, hsa-miR-6516-5p, hsa-miR-93-5p, hsa-miR-147a, hsa-miR-4680-5p, hsa-miR-542-3p, hsa-miR-142-5p, hsa-miR-4700-3p, hsa-miR-4488, hsa-miR-6513-5p, hsa-miR-4689, hsa-miR-133a-3p, hsa-miR-6864-3p, hsa-miR-4531, hsa-miR-5693, hsa-miR-519c-3p, hsa-let-7b-5p, hsa-miR-8055, hsa-miR-4632-5p,
hsa-miR-6888-5p, hsa-miR-34a-3p, hsa-miR-6500-5p, hsa-miR-7151-3p, hsa-miR-520c-3p, hsa-miR-365a-3p, hsa-miR-4659a-3p, hsa-miR-6759-5p, hsa-miR-6074, hsa-miR-214-3p, hsa-miR-3170, hsa-miR-122-5p, hsa-miR-6503-5p, hsa-miR-4455, hsa-miR-6828-3p, hsa-miR-298, hsa-miR-6511a-5p, hsa-miR-4295, hsa-miR-27a-3p, hsa-miR-582-5p, hsa-miR-302a-3p, hsa-miR-1827, hsa-miR-548ar-3p, hsa-miR-543, hsa-miR-370-3p,
hsa-miR-4537, hsa-miR-6773-3p, hsa-miR-519e-3p, hsa-miR-4516, hsa-miR-4778-3p, hsa-miR-3194-3p, hsa-miR-138-5p, hsa-miR-6812-5p, hsa-miR-98-5p, hsa-miR-4267, hsa-miR-3616-5p, hsa-miR-6818-3p, hsa-miR-195-5p, hsa-miR-1208, hsa-miR-3689c, hsa-miR-5088-3p, hsa-miR-6825-5p, hsa-miR-6873-5p, hsa-miR-3663-3p, hsa-miR-4763-3p, hsa-miR-4436b-3p, hsa-miR-17-5p, hsa-miR-873-3p, hsa-miR-6760-3p, hsa-miR-5787,
hsa-miR-6790-5p, hsa-miR-6765-3p, hsa-miR-6867-3p, hsa-miR-744-3p, hsa-miR-4290, hsa-miR-7843-5p, hsa-miR-7854-3p, hsa-miR-130a-3p, hsa-miR-6851-5p, hsa-miR-4524b-3p, hsa-miR-642a-5p, hsa-miR-4484, hsa-miR-6799-5p, hsa-miR-4322, hsa-miR-1197, hsa-miR-6722-3p, hsa-miR-4684-5p, hsa-miR-6759-3p, hsa-miR-124-3p, hsa-miR-6816-5p, hsa-miR-4296, hsa-miR-6788-5p, hsa-miR-5703, hsa-miR-708-5p, hsa-miR-4436a,
hsa-miR-373-3p, hsa-miR-6721-5p, hsa-miR-6815-5p, hsa-miR-9-5p, hsa-miR-383-3p, hsa-miR-221-3p, hsa-miR-4439, hsa-miR-6887-5p, hsa-miR-6832-5p, hsa-miR-1293, hsa-miR-4474-5p, hsa-miR-506-5p, hsa-miR-106a-5p, hsa-miR-619-3p, hsa-miR-6124

microRNA set: stress-induced premature senescence (GO:0090400)
